Organism: Homo sapiens
Source: Enrichr library InterPro Domains 2019
Set type: genes whose proteins contain a domain or belong to a family
Resource: https://www.ebi.ac.uk/interpro/

Genes (9):
ACVR2B, ACVR1, TGFBR1, AMHR2, BMPR1B, BMPR2, ACVR1B, ACVR2A, BMPR1A

Gene list: Activin types I and II receptor domain
